Paraparesis, Spastic
Homo sapiens, Enrichr library DisGeNET

Set type: genes associated with a disease
Resource: https://www.disgenet.org

Genes (58):
REEP1 KIF1A SPAST TSHZ1 EDNRB VPS37A WDR45 PLP1 OPA1 FA2H PRNP CSF2 PTHLH ATF7IP POMC SPG21 OPA3 SPG7 BSCL2 THBS1 MFN2 DDHD1 CACNA1A RNF6 PDXP
MAG TTC19 MICOS13 AIMP1 MTHFR KIF1C ARG1 LAMC2 AAAS ZFYVE26 GJA1 GBA1 MTRFR AFG3L2 PSEN1 GBA2 SPG11 GLRA1 PRDX5 SOX10 WNK1 SPART POLG SLC25A15 COASY
ABCD1 TECPR2 GJC2 MTPAP PEX16 CCDC88C HSPD1 DDHD2
